# Phi-Sa3-2 iModulon

Organism: Staphylococcus aureus USA300
Source: iModulonDB, dataset staph_precise165
Method: independent component analysis of an RNA expression compendium
Expression variance explained: 2.00%

Member genes:
- lytA (USA300HOU_RS10570): amidase [Cell wall/membrane/envelope biogenesis]
- USA300HOU_RS10575: holin [Function unknown]
- USA300HOU_RS10590: hypothetical protein
- USA300HOU_RS10595: hypothetical protein
- USA300HOU_RS10600: hypothetical protein
- USA300HOU_RS10605: hypothetical protein [Function unknown]
- USA300HOU_RS10610: phage tail protein [Function unknown]
- USA300HOU_RS10615: phage tail tape measure protein [Cell wall/membrane/envelope biogenesis]
- USA300HOU_RS15905
- USA300HOU_RS10625: hypothetical protein
- USA300HOU_RS15455: hypothetical protein
- USA300HOU_RS10630: phage tail protein [Function unknown]
- USA300HOU_RS10635: hypothetical protein
- USA300HOU_RS10640: hypothetical protein
- USA300HOU_RS10645: phage head-tail adapter protein
- USA300HOU_RS10650: phage head-tail adapter protein
- USA300HOU_RS10655: hypothetical protein
- USA300HOU_RS10660: phage capsid protein [Function unknown]
- USA300HOU_RS10665: peptidase [Post-translational modification, protein turnover, and chaperones]
- USA300HOU_RS10670: phage portal protein [Function unknown]
- USA300HOU_RS10675: terminase [Function unknown]
- USA300HOU_RS10680: hypothetical protein
- USA300HOU_RS10685: HNH endonuclease [Defense mechanisms]

Regulator: Genomic Island 9
Function: Prophages
Category: regulatory
Overlap with the known regulon: precision 91%, recall 28%
